# NONHSAG030182

Organism: Homo sapiens
Source: miEAA, NPInter mature

microRNAs (2):
- hsa-miR-6893-3p
- hsa-miR-370-3p
